Organism: Homo sapiens
Source: miEAA, NPInter mature

microRNAs (9):
hsa-miR-100-5p, hsa-miR-126-5p, hsa-miR-149-3p, hsa-miR-155-3p, hsa-miR-200a-5p, hsa-miR-200b-5p, hsa-miR-30b-3p, hsa-miR-429, hsa-miR-877-3p

microRNA set: DNMT1
